# dendritic tree

Organism: Macaca mulatta
Source: Gene Ontology annotations
Aspect: cellular component
Further genes annotated only to more specific terms: 404
Evidence codes: IEA electronic annotation

The entire complement of dendrites for a neuron, consisting of each primary dendrite and all its branches.

Genes annotated directly (2):
- ELOVL5 (ELOVL fatty acid elongase 5): located in, IEA
- RIT2 (Ras like without CAAX 2): located in, IEA

Identifier: GO:0097447
Parent terms: is a neuron projection; part of somatodendritic compartment
Child terms with annotated genes: dendrite (405)
